GO term: adenosylhomocysteine nucleosidase activity
Species: Escherichia coli K-12
Database: Gene Ontology annotations
Description: Catalysis of the reaction: S-adenosyl-L-homocysteine + H2O = adenine + S-D-ribosyl-L-homocysteine.
Identifier: GO:0008782
Parent terms: is a hydrolase activity, hydrolyzing N-glycosyl compounds
Aspect: molecular function
Evidence codes: EXP inferred from experiment; IBA biological aspect of ancestor; IDA direct assay; IEA electronic annotation

Genes annotated directly (1):
- mtn (5'-methylthioadenosine/S-adenosylhomocysteine nucleosidase): enables, EXP PMID:16101288; EXP PMID:3911944; IDA PMID:9524204; IEA; 1 more
